Organism: Mus musculus
Source: miEAA, GO Annotations indirect mature

microRNAs (52):
mmu-miR-105, mmu-miR-125b-2-3p, mmu-miR-129-5p, mmu-miR-145a-5p, mmu-miR-149-5p, mmu-miR-150-5p, mmu-miR-153-3p, mmu-miR-1927, mmu-miR-1958, mmu-miR-1971, mmu-miR-1981-5p, mmu-miR-199a-5p, mmu-miR-19b-3p, mmu-miR-24-3p, mmu-miR-26a-5p, mmu-miR-291a-3p, mmu-miR-294-3p, mmu-miR-295-3p, mmu-miR-301b-3p, mmu-miR-302a-3p, mmu-miR-302b-3p, mmu-miR-302d-3p, mmu-miR-3064-5p, mmu-miR-3085-3p, mmu-miR-3087-3p,
mmu-miR-3110-5p, mmu-miR-329-3p, mmu-miR-340-5p, mmu-miR-344-3p, mmu-miR-344c-3p, mmu-miR-3470b, mmu-miR-3471, mmu-miR-362-3p, mmu-miR-425-5p, mmu-miR-448-3p, mmu-miR-466d-5p, mmu-miR-466f-3p, mmu-miR-466i-3p, mmu-miR-466i-5p, mmu-miR-466k, mmu-miR-466l-5p, mmu-miR-466m-3p, mmu-miR-466o-3p, mmu-miR-466q, mmu-miR-509-5p, mmu-miR-5113, mmu-miR-5125, mmu-miR-5127, mmu-miR-686, mmu-miR-710,
mmu-miR-7b-5p, mmu-miR-878-5p

microRNA set: smooth muscle contraction (GO:0006939)
